Organism: Homo sapiens
Source: ChEA3, GTEx co-expression library
Content: the 300 genes whose expression follows the factor's most closely across GTEx samples

Co-expressed genes (299):
TRIM49, TRIM49C, TRIM49B, PRAMEF12, TRIM53AP, TRIM43B, TRIM43, TRIM64B, LGALS14, MIR5195, IRF4, TNFRSF17, IL23R, GPR15, TLR7, BFSP2, CLECL1, LINC01694, SLAMF7, CD70, SCARNA9, KCNQ5-IT1, TNF, TCL1A, CLEC17A,
TNFRSF8, FCRLA, P2RY10, FAM111B, IL21R, MCM2, LPXN, PNOC, LTA, OSTN-AS1, LINC01307, RUMY4, BFSP2-AS1, CSTF3-DT, BTLA, CD226, MIR155HG, STAT1, PAX5, IL4I1, MIR3681HG, IL12B, EAF2, RRM2, OAS2,
E2F7, CD80, IKZF3, GLYATL1B, LINC02539, XXYLT1-AS2, GPR55, EED, IRF5, RUMY2, TNFRSF13B, PLEKHG7, TNFSF9, EML2-AS1, TTF2, POU2AF1, MTFR2, RFC3, STAP1, MYBL2, PCNA, HELLS, BORA, SLAMF1, PIF1,
ADGRG5, CCL1, CCL22, RAD54B, ESCO2, EBI3, UBL7-DT, CENPM, MCOLN2, AICDA, OR2T34, POLQ, TIFA, LINC01732, TRAF1, ATAD5, AURKB, SGO1, UBE2J1, NUSAP1, FEN1, ITGB7, PIK3CD-AS2, CD48, MKI67,
XRCC2, ORC1, PLCG2, TMEM277P, CCR7, DEPDC1B, TYMS, ORC6, ITGA4, CXCR3, MND1, VRK2, ALG10, SIMALR, LINC00158, MCM5, RUMY1, SCAT1, ZNF878, RAD51AP1, GINS4, TNFSF11, ZNF724, AP1S3, MAD2L1,
SPN, BRCA2, LY75, BCAS4, FBXO5, APOBEC3G, WDHD1, TEX9, IL9R, CENPA, FCER2, NCAPD2, PCLAF, MCM3, SPIB, HLA-DQA1, OGFRP1, SKA1, USP18, LMNB1, APOBEC3H, CD40, TMPO, EXO1, CD79A,
RPA3, CLEC2D, LINC01572, RFX3-DT, CENPK, P2RY8, HMSD, SPC25, IRAG2, FAM215A, TCF19, GINS2, DLGAP4-AS1, CENPH, PI4K2B, WDR76, FCRL4, BLNK, ZWINT, EME1, STIL, DTL, PRIM1, KIFC1, MASTL,
PMAIP1, BUB1, CLNK, RNGTT, FANCB, WDFY4, ZNF695, PAICS, RFC5, LINC01215, NIN, RB1, IFIH1, MTDH, VRK1, LINC00996, DNA2, APELA, ALG10B, LINC01934, SASS6, HMGB2, BTK, OAS3, SEMA7A,
EDEM1, RNU5A-1, RUFY4, CCT8, RFC4, SMC2, PGAM1, LINC01033, CHEK1, ADGRF3, PSMB9, HMMR, EDRF1-AS1, NCAPG, ANKRD33B, MCM10, IFI44L, HMHB1, NFKBIE, PGK1, KIF11, WNT10A, LINC01258, TLR10, TMEM131L,
POLE2, CDK1, NCOA3, MOB1A, TRIM61, TSPAN33, IFNG-AS1, PPAT, NUP210, SLX4IP, TOPBP1, MIR4537, SNRPD1, CCNI2, TMSB4X, MAP4K1, EIF2AK2, CD27, ERCC6L, LINC01480, CHRNA5, SUZ12, POP1, ENTPD1, MYO1G,
FAM90A27P, ELFN1-AS1, DLGAP5, NUP37, BLM, FCRL5, CHAC2, NCAPH, NIPA2, MIR3142HG, CDT1, ZCCHC7, B3GNT2, MX1, TEC, APOBEC3C, RAN, SNX25, RHEBL1, C5orf34, DSCC1, ZGRF1, HVCN1, PTPN22, ANAPC1,
NDC1, PGBD4, TPI1P2, PPAN, UBR5, MBD3L3, HASPIN, SNHG3, NDC80, C4orf46, HJURP, LSM6, MCM6, UBE2C, LRP8-DT, NEIL3, VASH2, POLR3K, SP140, CIP2A, BOLA2, ASF1B, KIF14, GAPDH

Transcription factor: LEUTX (leucine twenty homeobox)
